Gene list: shuttling
Organism: Homo sapiens
Source: Harmonizome dataset Phosphosite Textmining Biological Term Annotations
Set type: biological term
Association: protein-biological term associations by occurrence of biological term in abstracts of publications describing phosphosite on protein
Measurement: association by text-mining

Genes (79):
- ABL1 (ABL proto-oncogene 1, non-receptor tyrosine kinase)
- AKT1 (AKT serine/threonine kinase 1)
- AKTIP (AKT interacting protein)
- ALB (albumin)
- AQP2 (aquaporin 2)
- AR (androgen receptor)
- BTK (Bruton tyrosine kinase)
- CCND1 (cyclin D1)
- CDC25C (cell division cycle 25C)
- CDK2 (cyclin dependent kinase 2)
- CDKN1B (cyclin dependent kinase inhibitor 1B)
- CHUK (component of inhibitor of nuclear factor kappa B kinase complex)
- CTNNB1 (catenin beta 1)
- DAPK3 (death associated protein kinase 3)
- DDI2 (DDI proteasomal shuttling factor 2)
- DGKA (diacylglycerol kinase alpha)
- EGFR (epidermal growth factor receptor)
- EIF2S3 (eukaryotic translation initiation factor 2 subunit gamma)
- EIF6 (eukaryotic translation initiation factor 6)
- ELAVL1 (ELAV like RNA binding protein 1)
- EP300 (EP300 lysine acetyltransferase)
- FADD (Fas associated via death domain)
- FOXO1 (forkhead box O1)
- FOXO4 (forkhead box O4)
- FOXO6 (forkhead box O6)
- HDAC4 (histone deacetylase 4)
- HDAC5 (histone deacetylase 5)
- HDAC7 (histone deacetylase 7)
- HMGB1 (high mobility group box 1)
- HSPB1 (heat shock protein family B (small) member 1)
- ID1 (inhibitor of DNA binding 1)
- IKBKB (inhibitor of nuclear factor kappa B kinase subunit beta)
- IKBKG (inhibitor of nuclear factor kappa B kinase regulatory subunit gamma)
- ILF3 (interleukin enhancer binding factor 3)
- ILK (integrin linked kinase)
- IRS1 (insulin receptor substrate 1)
- KDR (kinase insert domain receptor)
- KPNA2 (karyopherin subunit alpha 2)
- LASP1 (LIM and SH3 protein 1)
- MAP2K1 (mitogen-activated protein kinase kinase 1)
- MAP2K2 (mitogen-activated protein kinase kinase 2)
- MAPK1 (mitogen-activated protein kinase 1)
- MAPK14 (mitogen-activated protein kinase 14)
- MAPK3 (mitogen-activated protein kinase 3)
- MAPK7 (mitogen-activated protein kinase 7)
- MCC (MCC regulator of Wnt signaling pathway)
- MDM2 (MDM2 proto-oncogene)
- MED1 (mediator complex subunit 1)
- MTMR2 (myotubularin related protein 2)
- MTOR (mechanistic target of rapamycin kinase)
- NACA (nascent polypeptide associated complex subunit alpha)
- NFATC4 (nuclear factor of activated T cells 4)
- NPM1 (nucleophosmin 1)
- NUTM1 (NUT midline carcinoma family member 1)
- PDPK1 (3-phosphoinositide dependent protein kinase 1)
- PGR (progesterone receptor)
- PPARG (peroxisome proliferator activated receptor gamma)
- PRKAA1 (protein kinase AMP-activated catalytic subunit alpha 1)
- PRKD1 (protein kinase D1)
- PRKDC (protein kinase, DNA-activated, catalytic subunit)
- PTBP1 (polypyrimidine tract binding protein 1)
- PXN (paxillin)
- RANBP3 (RAN binding protein 3)
- RELA (RELA proto-oncogene, NF-kB subunit)
- RLIM (ring finger protein, LIM domain interacting)
- RPS6KB1 (ribosomal protein S6 kinase B1)
- RPS6KB2 (ribosomal protein S6 kinase B2)
- SAMSN1 (SAM domain, SH3 domain and nuclear localization signals 1)
- SGK1 (serum/glucocorticoid regulated kinase 1)
- SIK1 (salt inducible kinase 1)
- SMAD3 (SMAD family member 3)
- STARD10 (StAR related lipid transfer domain containing 10)
- STAT1 (signal transducer and activator of transcription 1)
- STAT3 (signal transducer and activator of transcription 3)
- STIP1 (stress induced phosphoprotein 1)
- TP53 (tumor protein p53)
- TSPY1 (testis specific protein Y-linked 1)
- VAX2 (ventral anterior homeobox 2)
- YAP1 (Yes1 associated transcriptional regulator)
